Golgi-associated vesicle membrane
Arabidopsis thaliana, Gene Ontology annotations

The lipid bilayer surrounding a vesicle associated with the Golgi apparatus.

Identifier: GO:0030660
Parent terms: is a cytoplasmic vesicle membrane; is a bounding membrane of organelle; part of Golgi-associated vesicle
Child terms with annotated genes: trans-Golgi network transport vesicle membrane (15); COPI-coated vesicle membrane (15)
Aspect: cellular component
Evidence codes: IBA biological aspect of ancestor

Genes annotated directly: is active in, IBA (5):
- SPPL1 (SIGNAL PEPTIDE PEPTIDASE-LIKE 1)
- SPPL2 (SIGNAL PEPTIDE PEPTIDASE-LIKE 2)
- SPPL3 (SIGNAL PEPTIDE PEPTIDASE-LIKE 3)
- SPPL4 (SIGNAL PEPTIDE PEPTIDASE-LIKE 4)
- SPPL5 (SIGNAL PEPTIDE PEPTIDASE-LIKE 5)

Further genes annotated to more specific terms (30):
AP19, AT1G10730, AT1G15370, AT1G30630, AT1G52360, AT1G60070, AT1G60970, AT1G62020, AT1G79990, AT2G20760, AT2G21390, AT2G34840, AT3G08530, AT3G09800, AT3G11130, AT3G15980, AT3G51890, AT4G08520, AT4G11380, AT4G23460, AT4G31480, AT4G31490, AT4G34450, AT4G35410, AT5G05010,
CLC2, EDR1, GAMMA-ADAPTIN 1, HAP13, VHA-A1
